Organism: Mus musculus
Source: Mouse Genome Informatics, Mammalian Phenotype annotations of single-gene genotypes

Genes whose perturbation gives this phenotype (130):
- Npas4 (neuronal PAS domain protein 4): Npas4<tm1Ooe>/Npas4<tm1Ooe> PMID:19001414
- Lemd2 (LEM domain containing 2): Lemd2<em1Eno>/Lemd2<em1Eno> PMID:36377660
- Xpo7 (exportin 7): Xpo7<tm1d(KOMP)Wtsi>/Xpo7<tm1d(KOMP)Wtsi> PMID:35973480; Xpo7<em1.1Gmkf>/Xpo7<em1.1Gmkf> PMID:35973480
- Pglyrp2 (peptidoglycan recognition protein 2): Pglyrp2<tm1Rdz>/Pglyrp2<tm1Rdz> PMID:20709292
- Alg13 (asparagine-linked glycosylation 13): Alg13<em1Bayu>/Y PMID:30872163
- Cnr1 (cannabinoid receptor 1): Cnr1<tm1.1Ltz>/Cnr1<tm1.1Ltz> PMID:14526074; Cnr1<tm2Ltz>/Cnr1<tm2Ltz> PMID:23785142
- Mmp7 (matrix metallopeptidase 7): Mmp7<tm1Lmm>/Mmp7<tm1Lmm> PMID:17617617
- Plcl1 (phospholipase C-like 1): Plcl1<tm1Mh>/Plcl1<tm1Mh> PMID:15464766; Plcl1<tm1.1Matk>/Plcl1<tm1.1Matk> PMID:24591640
- Nlrp6 (NLR family, pyrin domain containing 6): Nlrp6<tm1Flv>/Nlrp6<tm1Flv> PMID:21565393; Nlrp6<tm1Macha>/Nlrp6<tm1Macha> PMID:21593405
- Htr2c (5-hydroxytryptamine (serotonin) receptor 2C): Htr2c<tm1Knk>/Y PMID:19036977
- Fan1 (FANCD2/FANCI-associated nuclease 1): Fan1<tm1d(KOMP)Wtsi>/Fan1<tm1d(KOMP)Wtsi> PMID:26980189; Fan1<tm1a(KOMP)Wtsi>/Fan1<tm1a(KOMP)Wtsi> PMID:27026368
- Slc5a7 (solute carrier family 5 (choline transporter), member 7): Slc5a7<tm1Rbl>/Slc5a7<+> PMID:15173594
- Sdc4 (syndecan 4): Sdc4<tm1Tmu>/Sdc4<tm1Tmu> PMID:11304570
- Zfp148 (zinc finger protein 148): Zfp148<tm1Djl>/Zfp148<tm1Djl> PMID:16517939
- Foxo3 (forkhead box O3): Foxo3<tm1Nmt>/Foxo3<tm1Nmt> PMID:18371339
- Grm7 (glutamate receptor, metabotropic 7): Grm7<tm1Betz>/Grm7<tm1Betz> PMID:18716219
- Il12a (interleukin 12a): Il12a<tm1Jm>/Il12a<tm1Jm> PMID:15240709
- Ip6k2 (inositol hexaphosphate kinase 2): Ip6k2<tm1Dlin>/Ip6k2<tm1Dlin> PMID:19430495
- Rangrf (RAN guanine nucleotide release factor): Rangrf<tm1.1Tke>/Rangrf<tm1.1Tke> PMID:35533905
- Mst1r (macrophage stimulating 1 receptor (c-met-related tyrosine kinase)): Mst1r<tm2(Mst1r*)Sew>/Mst1r<tm2(Mst1r*)Sew> PMID:17008558
- Cyp2e1 (cytochrome P450, family 2, subfamily e, polypeptide 1): Cyp2e1<tm1Gonz>/Cyp2e1<tm1Gonz> PMID:18990727
- Cpa3 (carboxypeptidase A3, mast cell): Cpa3<tm2Hrr>/Cpa3<tm2Hrr> PMID:17923505; Cpa3<tm1Hrr>/Cpa3<tm1Hrr> PMID:17923505
- Nfe2l2 (nuclear factor, erythroid derived 2, like 2): Nfe2l2<tm1Ywk>/Nfe2l2<tm1Ywk> PMID:10535991; Nfe2l2<tm1Mym>/Nfe2l2<tm1Mym> PMID:18395094
- Sirt2 (sirtuin 2): Sirt2<tm1.1Fwa>/Sirt2<tm1.1Fwa> PMID:23468428
- Gatm (glycine amidinotransferase (L-arginine:glycine amidinotransferase)): Gatm<m1Btlr>/Gatm<m1Btlr> PMID:28137860; Gatm<m1Btlr>/Gatm<+> PMID:28137860
- Lat2 (linker for activation of T cells family, member 2): Lat2<tm1Wz>/Lat2<tm1Wz> PMID:22308309
- Bag5 (BCL2-associated athanogene 5): Bag5<em1Asay>/Bag5<em1Asay> PMID:35044787
- Ptgs2 (prostaglandin-endoperoxide synthase 2): Ptgs2<tm1Unc>/Ptgs2<tm1Unc> PMID:10683376; Ptgs2<tm1Unc>/Ptgs2<tm1Unc> PMID:18355636; Ptgs2<tm1Unc>/Ptgs2<tm2.1Hahe> PMID:20061361
- Mecom (MDS1 and EVI1 complex locus): Mecom<tm1Aspe>/Mecom<tm1Aspe> PMID:21666053
- Atf6 (activating transcription factor 6): Atf6<tm1.1Rjk>/Atf6<tm1.1Rjk> PMID:17765679
- Ffar2 (free fatty acid receptor 2): Ffar2<tm1Dgen>/Ffar2<tm1Dgen> PMID:19865172; Ffar2<tm2Lex>/Ffar2<tm2Lex> PMID:19917676
- Adh5 (alcohol dehydrogenase 5 (class III), chi polypeptide): Adh5<tm1Gdu>/Adh5<tm1Gdu> PMID:10358022; Adh5<tm1Stam>/Adh5<tm1Stam> PMID:21385828
- Htr7 (5-hydroxytryptamine (serotonin) receptor 7): Htr7<tm1Wtkn>/Htr7<tm1Wtkn> PMID:17485199
- Abcb6 (ATP-binding cassette, sub-family B member 6): Abcb6<tm1Jsch>/Abcb6<tm1Jsch> PMID:22294697
- Uimc1 (ubiquitin interaction motif containing 1): Uimc1<tm1.2Amj>/Uimc1<tm1.2Amj> PMID:22896338
- Mir139 (microRNA 139): Mir139<em1Jwli>/Mir139<em1Jwli> PMID:27022656
- Kit (Kit proto-oncogene receptor tyrosine kinase): Kit<W>/Kit<W-v> PMID:17923505; Kit<tm3.1Bsm>/Kit<tm3.1Bsm> PMID:19100679
- Vdr (vitamin D (1,25-dihydroxyvitamin D3) receptor): Vdr<tm1Mbd>/Vdr<tm1Mbd> PMID:17962355
- Nod2 (nucleotide-binding oligomerization domain containing 2): Nod2<tm1Mka>/Nod2<tm1Mka> PMID:15692052
- Rbfox3 (RNA binding protein, fox-1 homolog (C. elegans) 3): Rbfox3<tm1a(EUCOMM)Hmgu>/Rbfox3<tm1a(EUCOMM)Hmgu> PMID:26619789
- Cd209a (CD209a antigen): Cd209a<tm1.1Cfg>/Cd209a<tm1.1Cfg> PMID:23254286
- Cacna1a (calcium channel, voltage-dependent, P/Q type, alpha 1A subunit): Cacna1a<tm3Maag>/Cacna1a<tm3Maag> PMID:19104150
- Tigar (Trp53 induced glycolysis regulatory phosphatase): Tigar<Gt(EUCE0047g05)Hmgu>/Tigar<Gt(EUCE0047g05)Hmgu> PMID:23726973
- Jam2 (junction adhesion molecule 2): Jam2<tm1.2Rha>/Jam2<tm1.2Rha> PMID:21868569
- Slc4a1 (solute carrier family 4 (anion exchanger), member 1): Slc4a1<tm1Llp>/Slc4a1<tm1Llp> PMID:17409310
- Il27ra (interleukin 27 receptor, alpha): Il27ra<tm1Mak>/Il27ra<tm1Mak> PMID:15004160
- Hgfac (hepatocyte growth factor activator): Hgfac<tm1Hk>/Hgfac<tm1Hk> PMID:15521012
- Gsta3 (glutathione S-transferase, alpha 3): Gsta3<tm1Sell>/Gsta3<tm1Sell> PMID:19850059
- Atp1a3 (ATPase, Na+/K+ transporting, alpha 3 polypeptide): Atp1a3<tm1.1Tmklh>/Atp1a3<+> PMID:27549929
- Rhbdd3 (rhomboid domain containing 3): Rhbdd3<tm1Caox>/Rhbdd3<tm1Caox> PMID:23610400
- Wwp2 (WW domain containing E3 ubiquitin protein ligase 2): Wwp2<tm1.1Yyiw>/Wwp2<tm1.1Yyiw> PMID:23479606
- Yipf6 (Yip1 domain family, member 6): Yipf6<M1Btlr>/Y PMID:22802641; Yipf6<M1Btlr>/Yipf6<M1Btlr> PMID:22802641
- Mmp9 (matrix metallopeptidase 9): Mmp9<tm1Tvu>/Mmp9<tm1Tvu> PMID:12062105
- Blmh (bleomycin hydrolase): Blmh<tm1Geh>/Blmh<tm1Geh> PMID:10200322
- Ptgs1 (prostaglandin-endoperoxide synthase 1): Ptgs1<tm1Unc>/Ptgs1<tm1Unc> PMID:10683376
- Tcra-J (T cell receptor alpha, joining region): Tcra-J<tm1Tgi>/Tcra-J<tm1Tgi> PMID:15100325
- Mus81 (MUS81 structure-specific endonuclease subunit): Mus81<tm1Raz>/Mus81<tm1Raz> PMID:15205536; Mus81<tm1Chmg>/Mus81<tm1Chmg> PMID:16107704
- Ivns1abp (influenza virus NS1A binding protein): Ivns1abp<tm1Htno>/Ivns1abp<tm1Htno> PMID:15485691
- Pcsk1 (proprotein convertase subtilisin/kexin type 1): Pcsk1<tm1Dfs>/Pcsk1<tm1Dfs> PMID:22396549
- Trp53 (transformation related protein 53): Trp53<tm1Ldo>/Trp53<+> PMID:11780111
- Mir451a (microRNA 451a): Mir144/Mir451a<tm1.2Doca>/Mir144/Mir451a<tm1.2Doca> PMID:20513743
- Mir144 (microRNA 144): Mir144/Mir451a<tm1.2Doca>/Mir144/Mir451a<tm1.2Doca> PMID:20513743
- Gclm (glutamate-cysteine ligase, modifier subunit): Gclm<tm1Tjka>/Gclm<tm1Tjka> PMID:17584759
- Tiparp (TCDD-inducible poly(ADP-ribose) polymerase): Tiparp<Gt(ROSA)79Sor>/Tiparp<Gt(ROSA)79Sor> PMID:25975270
- Il6st (interleukin 6 signal transducer): Il6st<tm1Ard>/Il6st<tm1Ard> PMID:12219085; Il6st<tm1Ern>/Il6st<tm1Ern> PMID:21148800
- Npy2r (neuropeptide Y receptor Y2): Npy2r<tm1.1Hhz>/Npy2r<tm1.1Hhz> PMID:16650144
- Klk8 (kallikrein related-peptidase 8): Klk8<tm1Lth>/Klk8<tm1Lth> PMID:11549709
- Gnai2 (G protein subunit alpha i2): Gnai2<tm1.1Rneu>/Gnai2<tm1.1Rneu> PMID:16456099
- Ahr (aryl-hydrocarbon receptor): Ahr<b-1>/Ahr<b-1> PMID:16291824; Ahr<b-1>/Ahr<b-1> PMID:6021513; Ahr<b-2>/Ahr<b-2> PMID:6021513; 3 more
- Ociad1 (OCIA domain containing 1): Ociad1<tm1.1Msin>/Ociad1<tm1.1Msin> PMID:30952670
- Srxn1 (sulfiredoxin 1 homolog (S. cerevisiae)): Srxn1<tm1Mtol>/Srxn1<tm1Mtol> PMID:21083423
- Rad54b (RAD54 homolog B (S. cerevisiae)): Rad54b<tm1Roka>/Rad54b<tm1Roka> PMID:16428451
- Tpmt (thiopurine methyltransferase): Tpmt<tm1Rlng>/Tpmt<tm1Rlng> PMID:17510427; Tpmt<tm1Rlng>/Tpmt<+> PMID:17510427
- Il23a (interleukin 23, alpha subunit p19): Il23a<tm1Gdy>/Il23a<tm1Gdy> PMID:16920909
- Map3k8 (mitogen-activated protein kinase kinase kinase 8): Map3k8<tm1.2Gkl>/Map3k8<tm1.2Gkl> PMID:23064365
- Irf1 (interferon regulatory factor 1): Irf1<tm1Mak>/Irf1<tm1Mak> PMID:15240709
- Dusp1 (dual specificity phosphatase 1): Dusp1<tm1Brv>/Dusp1<tm1Brv> PMID:16380512
- Fads1 (fatty acid desaturase 1): Fads1<Gt(IST11525H2)Tigm>/Fads1<Gt(IST11525H2)Tigm> PMID:22534642
- Parg (poly (ADP-ribose) glycohydrolase): Parg<tm1Zqw>/Parg<tm1Zqw> PMID:15282315
- Ighg1 (immunoglobulin heavy constant gamma 1 (G1m marker)): Ighg1<tm1.1Pyu>/Ighg1<tm1.1Pyu> PMID:23423996
- Trp53inp1 (transformation related protein 53 inducible nuclear protein 1): Trp53inp1<tm1Acar>/Trp53inp1<tm1Acar> PMID:17242209
- Pglyrp3 (peptidoglycan recognition protein 3): Pglyrp3<tm1Rdz>/Pglyrp3<tm1Rdz> PMID:20709292
- Pglyrp4 (peptidoglycan recognition protein 4): Pglyrp4<tm1Rdz>/Pglyrp4<tm1Rdz> PMID:20709292
- Pnpla6 (patatin-like phospholipase domain containing 6): Pnpla6<tm1Blw>/Pnpla6<+> PMID:12640454
- Nos1ap (nitric oxide synthase 1 (neuronal) adaptor protein): Nos1ap<tm1Tsso>/Nos1ap<tm1Tsso> PMID:27170476
- Ryr1 (ryanodine receptor 1, skeletal muscle): Ryr1<tm2.1Alle>/Ryr1<+> PMID:17122579
- Ing4 (inhibitor of growth family, member 4): Ing4<Gt(XG370)Byg>/Ing4<Gt(XG370)Byg> PMID:20534538
- Als2 (alsin Rho guanine nucleotide exchange factor): Als2<tm1Cai>/Als2<tm1Cai> PMID:16107644
- Vasn (vasorin): Vasn<tm1Zgl>/Vasn<tm1Zgl> PMID:21658601
- Cdkn1a (cyclin dependent kinase inhibitor 1A): Cdkn1a<tm1Tyj>/Cdkn1a<tm1Tyj> PMID:10710306
- Pparg (peroxisome proliferator activated receptor gamma): Pparg<tm1Tka>/Pparg<+> PMID:15930296
- Anxa1 (annexin A1): Anxa1<tm1Rjf>/Anxa1<tm1Rjf> PMID:18802107
- Fah (fumarylacetoacetate hydrolase): Fah<tm1Mgo>/Fah<tm1Mgo> PMID:14767996
- Bche (butyrylcholinesterase): Bche<tm1Loc>/Bche<tm1Loc> PMID:17194517; Bche<tm1Loc>/Bche<+> PMID:17194517
- B3gnt6 (UDP-GlcNAc:betaGal beta-1,3-N-acetylglucosaminyltransferase 6): B3gnt6<tm1Lx>/B3gnt6<tm1Lx> PMID:17517967
- Ltb (lymphotoxin B): Ltb<tm1Flv>/Ltb<tm1Flv> PMID:15240709
- Il12b (interleukin 12b): Il12b<tm1Jm>/Il12b<tm1Jm> PMID:15240709
- Socs1 (suppressor of cytokine signaling 1): Socs1<tm1Jni>/Socs1<+> PMID:15197228
- Abcc1 (ATP-binding cassette, sub-family C member 1): Abcc1<tm1Bor>/Abcc1<tm1Bor> PMID:9359705
- Pglyrp1 (peptidoglycan recognition protein 1): Pglyrp1<tm1Rdz>/Pglyrp1<tm1Rdz> PMID:20709292
- Dclre1a (DNA cross-link repair 1A): Dclre1a<tm1Roka>/Dclre1a<tm1Roka> PMID:10848582; Dclre1a<tm1Rleg>/Dclre1a<tm1Rleg> PMID:16260620
- Dock2 (dedicator of cyto-kinesis 2): Dock2<tm1Tsas>/Dock2<tm1Tsas> PMID:18157938
- Fpr2 (formyl peptide receptor 2): Fpr2<tm1.2Jimw>/Fpr2<tm1.2Jimw> PMID:23454745
- Ache (acetylcholinesterase): Ache<tm1Loc>/Ache<tm1Loc> PMID:17194517
- Faim (Fas apoptotic inhibitory molecule): Faim<tm1Kplm>/Faim<tm1Kplm> PMID:19300454
- Rhbdd1 (rhomboid domain containing 1): Rhbdd1<tm1.1Mfm>/Rhbdd1<tm1.1Mfm> PMID:38453906
- Nrg1 (neuregulin 1): Nrg1<tm1Cbm>/Nrg1<+> PMID:15833803
- Usp38 (ubiquitin specific peptidase 38): Usp38<em1Cya>/Usp38<em1Cya> PMID:35238669
- Apod (apolipoprotein D): Apod<tm1Dsan>/Apod<tm1Dsan> PMID:18419796
- Hpcal1 (hippocalcin-like 1): Hpcal1<em1Ylzg>/Hpcal1<em1Ylzg> PMID:36438486
- Rgs4 (regulator of G-protein signaling 4): Rgs4<tm1.1Amus>/Rgs4<tm1.1Amus> PMID:19958325
- Tslp (thymic stromal lymphopoietin): Tslp<tm1Mak>/Tslp<tm1Mak> PMID:21820333
- Fyn (Fyn proto-oncogene, Src family tyrosine kinase): Fyn<tm1Yik>/Fyn<tm1Yik> PMID:15154672
- Hp (haptoglobin): Hp<tm1Skl>/Hp<tm1Skl> PMID:9731043
- Ifng (interferon gamma): Ifng<tm1Ts>/Ifng<tm1Ts> PMID:15240709
- Muc2 (mucin 2): Muc2<wnn>/Muc2<wnn> PMID:18318598
- Utrn (utrophin): Utrn<tm1Jrs>/Utrn<tm1Jrs> PMID:12028357
- Sod1 (superoxide dismutase 1, soluble): Sod1<tm1Ysh>/Sod1<tm1Ysh> PMID:9516486
- Rad54l (RAD54 like (S. cerevisiae)): Rad54l<tm1Jhjh>/Rad54l<tm1Jhjh> PMID:16009599
- Mto1 (mitochondrial tRNA translation optimization 1): Mto1<Gt(G019A03)Wrst>/Mto1<Gt(G019A03)Wrst> PMID:25506927
- Ang (angiogenin, ribonuclease, RNase A family, 5): Ang<tm1Dats>/Ang<tm1Dats> PMID:27518564
- Kcnk2 (potassium channel, subfamily K, member 2): Kcnk2<tm1Lzd>/Kcnk2<tm1Lzd> PMID:15175651
- Mbtps1 (membrane-bound transcription factor peptidase, site 1): Mbtps1<wrt>/Mbtps1<wrt> PMID:19202076
- Kif4 (kinesin family member 4): Kif4<em1Noh>/Y PMID:36482480
- Skil (SKI-like proto-oncogene): Skil<tm1Sis>/Skil<+> PMID:10811619
- Ercc1 (excision repair cross-complementing rodent repair deficiency, complementation group 1): Ercc1<tm2Jhjh>/Ercc1<tm2Jhjh> PMID:9197240
- Glp2r (glucagon-like peptide 2 receptor): Glp2r<tm1Ddr>/Glp2r<tm1Ddr> PMID:22253424
- Rnf186 (ring finger protein 186): Rnf186<tm1Ktak>/Rnf186<tm1Ktak> PMID:27381925; Rnf186<em1Ktak>/Rnf186<em1Ktak> PMID:27381925
- Brca1 (breast cancer 1, early onset): Brca1<tm2Arge>/Brca1<tm2Arge> PMID:23509290
- Crlf2 (cytokine receptor-like factor 2): Crlf2<tm1Wjl>/Crlf2<tm1Wjl> PMID:21820333

Phenotype: increased susceptibility to xenobiotic induced morbidity/mortality
decrease in the amount of a compound foreign to living organisms required to cause death or diseased state
Identifier: MP:0009766
Synonyms: decreased resistance to xenobiotic induced morbidity/mortality; increased sensitivity to xenobiotic induced morbidity/mortality
Parent terms: is a increased susceptibility to induced morbidity/mortality; is a abnormal xenobiotic induced morbidity/mortality
